GO term: regulation of clathrin-dependent endocytosis
Species: Caenorhabditis elegans
Database: Gene Ontology annotations
Description: Any process that modulates the frequency, rate or extent of clathrin-mediated endocytosis.
Identifier: GO:2000369
Synonyms: regulation of clathrin coated pit-dependent endocytosis; regulation of clathrin-mediated endocytosis
Parent terms: is a regulation of receptor-mediated endocytosis
Regulates: regulates clathrin-dependent endocytosis
Child terms with annotated genes: positive regulation of clathrin-dependent endocytosis (9)
Aspect: biological process
Evidence codes: IBA biological aspect of ancestor; IMP mutant phenotype

Genes annotated directly (3):
- rme-6 (Receptor-mediated endocytosis protein 6): involved in, IMP PMID:15895077
- gakh-1 (Protein kinase domain-containing protein): involved in, IBA
- sel-5 (Serine/threonine-protein kinase sel-5): involved in, IBA

Further genes annotated to more specific terms (9):
abi-1, cdc-42, chc-1, gex-2, gex-3, toca-1, toca-2, wsp-1, wve-1
